# GO0017015 regulation of transforming growth factor beta receptor signaling pathway

Organism: Mus musculus
Source: miEAA, miRWalk GO mature

microRNAs (23):
- mmu-miR-122-5p
- mmu-miR-124-3p
- mmu-miR-136-5p
- mmu-miR-140-5p
- mmu-miR-141-3p
- mmu-miR-149-5p
- mmu-miR-15a-5p
- mmu-miR-181a-5p
- mmu-miR-18a-5p
- mmu-miR-200a-3p
- mmu-miR-200b-3p
- mmu-miR-200c-3p
- mmu-miR-223-3p
- mmu-miR-23b-3p
- mmu-miR-24-3p
- mmu-miR-27b-3p
- mmu-miR-324-3p
- mmu-miR-340-5p
- mmu-miR-429-3p
- mmu-miR-451a
- mmu-miR-455-3p
- mmu-miR-758-3p
- mmu-miR-7b-5p
